Organism: Mus musculus
Source: PathWhiz, Enrichment Map gene sets
Note: members projected from human orthologs

Genes (21):
Gclm, Aldh4a1, Got2, Ears2, Nagk, Ppat, Gsr, Gad1, Qars1, Glul, Gclc, Abat, Gfpt1, Gss, Gls2, Gpt, Gnpnat1, Cps1, Gmps, Cad, Glud1

Pathway: Glutamate Metabolism
Identifier: PW000003
